# asian

Organism: Homo sapiens
Source: Harmonizome dataset GeneRIF Biological Term Annotations
Set type: biological term
Association: gene-biological term associations from literature-supported statements describing functions of genes
Measurement: association by literature curation

Denotes a person having origins in any of the original peoples of the Far East, Southeast Asia, or the Indian subcontinent, including Cambodia, China, India, Japan, Korea, Malaysia, Mongolia, Pakistan, the Philippine Islands, Thailand, and Vietnam. (Experimental Factor Ontology, EFO_0003152)

Genes (384):
NEWENTRY, RUNX1, COL6A4P1, VDR, SLC25A13, CETP, OPRM1, ABCA4, CBR1, A2M, CCDC170, OGG1, SLC6A3, SHBG, CCK, PINK1, ITGAM, CTLA4, LPL, NOS3, GPRC6A, EGFR, KCNJ3, IL10, F2,
CXCL12, ERCC2, NOD2, CCR5, HLA-DPB1, CYBA, SLC4A1, NFKB1, ZNF804A, SLC14A2, AGER, IGF2BP2, JAK2, LBX1, UGT2B7, IGFBP3, CYP17A1, VRK2, POU4F3, HLA-DQB1, CFI, CYP2E1, SLC22A5, ACE, JAK1,
ABCG8, LTA, PDE4D, AFP, PITX3, GSTT1, TLR9, TMEM127, AS3MT, IL1A, LIPA, IRF1, CD247, CCNL1, CYP2D6, CDH13, PARK16, USP26, SLC22A16, HBA1, NRG1, IFNL3, TNFRSF1B, CAV2, ABL1,
PPARG, IL16, FLCN, ADAM33, PRSS1, NCF2, PANK2, CLU, TP53, MAF, SIX1, MT-ND4, CASP8, BRAF, ADRB2, TNF, HPRT1, BIN1, SREBF2, BIRC5, EPHX1, CDH1, EDAR, SERPINE1, XPC,
XRCC6, APOA2, CYP2C8, PTH, DRD3, INHA, RHOB, PAH, APOB, CYP2A6, CYP2C19, TMC1, CYP3A4, FLG, SLC24A5, GJB6, IL17A, MIR499A, UCP3, SRD5A2, KCNQ1, TRIT1, GHRL, HTT, BTN2A1,
PDGFRA, GSTM1, LMNA, CPB2, ABCC2, CCL2, NINJ2, APOA5, HLA-DRB1, RETN, AGTR1, COMT, EYA1, SLC29A1, CTNND2, LEPR, PIK3CA, MLH1, FADS1, GDF5, SLC26A4, GH1, ERCC1, PNPLA3, APOA1,
PARK7, PROX1, MICA, CYP2A13, PRNP, DAOA, EIF4G1, FADS2, KRAS, CXCL8, FTO, FOXP4, VAX1, TTC19, NOS2, TP63, DRD2, ABCB1, CNDP1, ABCG5, HLA-B, PLIN1, SUMO4, FAM167A, SLC22A4,
KIR2DS2, ARMS2, TYMS, IKZF3, VEGFA, MLXIPL, GSTP1, TGFB3, CD209, VCP, FASLG, SLCO1B1, AGT, ATG16L1, PON1, PRKAA1, IL21, CFH, FLRT2, CHI3L1, KIRREL1, IFNG, NEUROD1, GJB2, PLA2G6,
SFTPA1, ZPR1, ABCG2, UGT1A7, PARP1, STAT4, DMD, CYP2C9, PICALM, SLC44A2, CDKAL1, BRAP, CYP2B6, CYP1A2, MTOR, PIN1, HLA-DPA1, PLCE1, AKR1B1, PAX7, MTHFR, PSMA4, SLC15A2, MATN1, GCK,
PLPP3, ALDH3A2, GPT, MIR146A, STAT3, LDAH, ADH1B, LPA, RNF123, IL1B, BRCA1, SPG11, IL21R, MDM2, AKR1C3, SULT1A1, MPO, CCND1, IL23R, HNF4A, TMEM39A, SOD1, LEP, NAT2, UGT1A1,
PTS, ZPBP2, CYP21A2, PRKN, GLT8D1, CLEC4M, KIT, CYP11B2, BLK, ADAM29, ASPN, CYP1A1, FCGR2B, KCNJ11, DAOA-AS1, HTR2A, CNTN4, NOTCH3, IRF5, CMYA5, CAV1, CYP7A1, NME8, TEK, SNCA,
BRCA2, CYP4V2, VKORC1, MVK, ACADS, CAPN10, SLC26A3, CHIT1, ENPP1, ALDH2, APEX1, PTGS2, NPHS2, EPAS1, TGFB1, ABCA1, APOC3, HNF1A, MMP1, ESR1, PRPS1, IL18, IL4, CRP, IRGM,
TCF7L2, DNASE1L3, XRCC1, MIR196A2, CCR6, CCL5, PPARGC1A, UCP2, GIGYF2, C3, ETS1, RFX6, CD14, CYP3A5, MYH14, UGT1A6, TAS2R38, MC4R, WDFY4, BDNF, FMR1, SLC22A1, DNAJB6, NRAS, CD38,
MMP9, RUNX3, MSTN, MMP7, KL, GGCX, FCN2, CFTR, ELF1, LIN28B, ERBB3, ERBB2, TGM5, IRF8, CBR3, G6PD, F7, XPA, IRF6, RPL22, APOE, NAMPT, SBF2, HIF1A, P2RX7,
PADI4, ALAD, SP110, SLC6A4, PBX1, LRRK2, IGFBP1, DUSP9, ITIH3, PTPRC, IGF1, ADIPOQ, ABCC8, NQO1, ADCY5, IL12B, TLR7, ACACB, NPHS1, HFE, SIX5, ABCC11, TPMT, PTPN22, IL6,
CYP4F2, SLC18A3, ANGPT2, UCP1, F5, MUC1, CCR2, GFPT2, AKAP9
